layer 2 of PrS
Mus musculus, Enrichr library Allen Brain Atlas

Set type: genes expressed above or below the brain average in a brain structure
Resource: http://www.brain-map.org/

Up-regulated or higher (301):
Siral2, Hsd17b6, Spata19, S100g, Ptges3l, Reg4, Tslp, Tap2, Foxd1, Zbtb16, Map2k4, Osmr, C1ORF106, Cd300lf, Slmap, Itih2, Klrd1, Spaca1, Arhgef16, Rnf4, Cnn1, Bhlha9, Tle3, Atp10b, Or6a2,
Rag1, Rhbdd3, C21ORF91, Prss58, Lyst, Cd6, Ddx3y, Ccin, Khdrbs2, Rgn, Ahrr, Aloxe3, Cytip, Shprh, Cip2a, Vezf1, Cdh5, Tnfaip8l3, Rras2, Rxfp1, Nfe2, Actrt2, Ube2l6, Wtip, Depdc1b,
Palld, Serping1, Gpd2, Apoa5, Fam47c, Ccng1, Gpr161, Flrt3, Stab1, Lcn6, Gabra5, Rassf7, Wt1, Add3, Mri1, Barhl1, Slc6a12, Syce2, Ubxn2b, Cmklr2, Abhd15, Kcnk10, Krt8, Ednra, Agpat2,
Rhcg, P2ry6, Tceanc, Ahnak, Olfm4, Setd5, Slc7a11, Prrg4, Cel, Lhx4, Pias2, Angptl7, Tmem200a, Npy1r, Wnt5a, Pth1r, Ddit4l, Clstn2, Prox1, Rnase12, Or6n1, Snrnp40, CYP2F1, Rai2, Opn1mw,
C1d, Myoc, Tmem100, Cstf3, C1qb, Pxmp2, Nfix, Rspo2, Hnrnpk, Ier5, Gpr33, Epha4, Casz1, Pnrc2, Guca2a, Pcdha12, C1ORF56, Igf2, Egfr, Top2b, F2r, Glis3, Cth, Dsc3, Spata6,
Fam13c, SAA2-SAA4, Clec1b, Cox4i2, Trim42, Smarcd2, Tcl1, Or51s1, Dkk3, Tiam1, Sbf1, Clu, Loxl4, Trhde, Itih5, Glt8d2, Kiss1r, Gpc4, Pcdhga6, Nt5c2, Fgf13, Wdr36, Neurod6, Kctd2, Adcy8,
Auts2, Antxr1, Axin1, SLCO1A2, Myom1, Mcm6, Kif23, Wdr41, Pkia, Arhgap28, Alox15, Fbln1, Fcgrt, Gosr1, Acot8, Mrpl1, Terf2ip, Nt5c1b, Lrtm1, Vsig2, Sinhcaf, Knl1, Net1, ZNF449, Ciita,
Zbtb17, Nfkbil1, Mrc1, Aldob, Ptpru, Esam, Col1a1, C9ORF43, Adcy4, Noazfp, Rln3, Dok5, Grp, Pkhd1l1, Sp110, Llph, Capn13, Btla, Lct, Cpt1c, Cdh20, Efnb1, E2f8, Acot12, Grxcr1,
Gli3, Ccl4, Sun5, Cbr3, Pou5f1, Adgra3, Zmat4, Dsg2, Rnf43, Wfdc8, Catsperg2, Mmd2, Lhx2, Kcnk18, Clec12a, Slamf1, Cldn5, Lipm, Zswim3, Rsad2, Gdpd3, Aga, Tmem44, Scaf11, Olfml1,
Tdo2, Zpld1, Pde6a, Rhbg, Tekt4, Sgcd, Sobp, Rab8b, Pkdrej, Trpc6, Adgrv1, Rbl1, ZNF189, Klhl3, Snrnp200, Tcf4, F3, Prdm5, Chl1, Bmp4, Dab1, Amdhd1, Nr3c2, Fyco1, Mapk3,
Cdk2, Pdk1, Kcng3, Wnt7b, Sall1, Mdp1, Ca12, OR8H1, L3mbtl4, Uaca, Gps2, Piwil4, Creb5, Taar9, Rxfp2, Myadm, Arx, Efemp1, Kctd19, Cdh9, Aebp1, Tox, Id3, Arsi, Pou5f2,
Lins1, Abcb7, Pitx3, St3gal1, Gemin4, Six5, Trib2, Acy1, Pygb, Il1r1, Fcer2a, Gnpnat1, Tgif2lx1, Pcdhb12, Eif4e3, Zfpm2, Loxl2, B2m, Fiz1, Mad2l1, Mad2l1bp, Thbd, Tnfrsf19, Pex12, Fn1,
Slc30a8

Down-regulated or lower (300):
Zfp526, Ntaq1, Nfatc2, Mab21l2, Tmem185a, Plg, Iscu, Nap1l4, Lrrc27, Jkamp, Folr2, Mrps2, Dhrs13, Gjb1, Srd5a3, Sorcs1, Pacc1, Zdhhc22, Cyb5d1, Rpp30, Fmnl3, Mmp15, Ube2t, Atg9b, Ccndbp1,
NAT6, Patz1, Slc72a1, Ebi3, Ano10, Noc3l, Trim26, Gys1, Myc, Eif3f, Traf5, Nsmaf, Abca7, mt-Nd3, Zfand2a, Cimap1d, Bmp10, Veph1, Oc90, MORC2, Fastkd2, Hmgb4, Tssk4, C19ORF57, Cryba4,
Ccdc47, Pde8a, Wwp2, Prpsap2, Fcf1, Mbip, Sgo2a, Myo10, Vasp, Klk6, Zbtb7c, Lin28b, Klhl14, Agrn, ZNF266, Tyw3, Tmem196, Tgds, Tbk1, Dnajb4, Lipt2, Ddx11, Atxn7l2, Plekhm3, Ranbp17,
Ube2o, Kif13a, Mrps6, Psmb6, Isoc1, Coq7, Bank1, Scn10a, Acacb, Mxd3, Panx1, Slc25a25, Arl10, Lancl3, Slc25a17, Map4k5, Nucb1, Usp27x, Birc5, Tead4, Glra2, Tubgcp3, Rala, Kctd8, Fut4,
Cdc50b, Arvcf, Dydc2, Plin3, Sfrp2, Slitrk5, Elf2, KIAA1377, Peg10, Klhl9, Cib2, Slc20a2, Cpne1, Abcc2, Tigd4, Pam16, Sh2b2, Nme5, Aurkb, Gtf2ird1, Timm23, C3ORF20, Dnmbp, Krt26, Cotl1,
Cdr2, Osbpl5, B4galnt2, Ythdc1, Nit2, Hpcal1, Bmpr1b, Zmpste24, Bpnt2, Cdca7, Dscam, Acly, Susd2, Lsm3, Sox15, Ufsp1, Got1l1, Nanos3, Kash5, Pgrmc2, Usp32, MGC50722, Dnmt3a, Ddr1, Ndufaf1,
Alkbh3, Alg5, Tll2, Ostc, Rasgrp2, Mrpl19, Ankfn1, Mesd, Praf2, LOC101929469, Drd5, Klhl1, Trim39, Dnajc24, Hacd1, Slc1a6, Sat2, Odf2l, Msh5, Ubr4, Zfp521, Tonsl, Vegfb, Fggy, Lpcat1,
Slco2a1, Fis1, Gpr171, Avil, Eppk1, Gpr107, Kat5, Tjp3, Vars1, Ankrd2, Atox1, Zfp462, Efna5, Tcf15, Klhl29, Tgfbr2, Sc5d, Cep120, Fam170b, Nsfl1c, Tmc4, Plbd2, Nfatc1, C15ORF26, Prkch,
Xcl1, Maob, Pappa2, Cacng4, Chst7, Lrch1, Mlana, Cdkl1, Hes7, Antkmt, Nrip2, Stk32a, Hexim2, Gpr75, Kif3a, Zfp503, Tfpi, Tbx2, Sirt4, Fcamr, Trim56, Metrn, Drc7, Epha8, Batf,
C22ORF23, Cops3, Oxsr1, Aen, Ccm2, Slc61a1, Paip2b, Gimap4, Gtf3c6, Arhgef40, Fcna, Lgals8, Lyrm4, Itgb1bp1, Psma6, DYNLT1, Hmga1, Enpp4, Qtgal, Fam81b, Ctdp1, Pold4, Tmem41b, Cpsf2, Phlpp2,
Myh10, Zfp1, Copg2, Dennd2c, TAS2R16, Trip11, Kti12, Nek9, Cacng5, Slbp, Cdk5, Ech1, Cxcl3, Tmem67, Fam20c, Adhfe1, Ubl4a, Gkap1, Plk3, Gsr, Chek2, C16ORF59, Rassf4, Mmp13, Fanci,
Ccl11, Bcl2, Clcn7, Nhs, TNFRSF10A, Prkar2a, Tfap2d, Tfe3, Tbc1d10c, Itpk1, Srsf1, C14ORF169, Hlx, Etfrf1, Gtf3c5, Pcyox1l, Abhd4, Phactr4, Lmcd1, Zfp879, Polr3k, Ppm1n, Plcb4, Letm2, Trappc4
